GO term: COPII vesicle coat
Species: Macaca mulatta
Database: Gene Ontology annotations
Description: One of two multimeric complexes that forms a membrane vesicle coat. COPII is best characterized in S. cerevisiae, where the subunits are called Sar1p, Sec13p, Sec31p, Sec23p, and Sec24p. Vesicles with COPII coats are found associated with endoplasmic reticulum (ER) membranes at steady state.
Identifier: GO:0030127
Parent terms: is a vesicle coat; part of ER to Golgi transport vesicle membrane
Aspect: cellular component
Evidence codes: IBA biological aspect of ancestor; IEA electronic annotation

Genes annotated directly (6):
- KLHL12 (kelch like family member 12): part of, IEA
- SEC31B (SEC31 homolog B, COPII coat complex component): part of, IBA
- SAR1B (secretion associated Ras related GTPase 1B): part of, IEA; IBA | is active in, IEA
- SEC31A (SEC31 homolog A, COPII coat complex component): part of, IBA; IEA
- SEC13 (SEC13 homolog, nuclear pore and COPII coat complex component): part of, IBA; IEA
- CIDEB (cell death inducing DFFA like effector b): part of, IEA

Genes annotated directly: part of, IEA; IBA (7):
SAR1A, SEC23A, SEC23B, SEC24A, SEC24B, SEC24C, SEC24D
